# Head mesenchyme, Gastruloids

Organism: Mus musculus
Source: singleCellBase
Tissue: Gastruloids

Markers, PMID 32076263 (2):
Onecut1, Or10al7

Papers: Single-cell and spatial transcriptomics reveal somitogenesis in gastruloids
